Disease: Developmental Disabilities
Species: Homo sapiens
Database: DisGeNET, all sources
UMLS: C0008073
Class: Mental or Behavioral Dysfunction

Score 0.3 or more (30):
- PTEN (phosphatase and tensin homolog)
- MECP2 (methyl-CpG binding protein 2)
- SETD1A (SET domain containing 1A, histone lysine methyltransferase)
- SHANK3 (SH3 and multiple ankyrin repeat domains 3)
- SLC6A8 (solute carrier family 6 member 8)
- DOCK8 (dedicator of cytokinesis 8)
- KIF1A (kinesin family member 1A)
- CBL (Cbl proto-oncogene)
- CHD4 (chromodomain helicase DNA binding protein 4)
- CHRNA4 (cholinergic receptor nicotinic alpha 4 subunit)
- DRD2 (dopamine receptor D2)
- KCNQ2 (potassium voltage-gated channel subfamily Q member 2)
- LRP2 (LDL receptor related protein 2)
- NTRK2 (neurotrophic receptor tyrosine kinase 2)
- PMP22 (peripheral myelin protein 22)
- MAPK3 (mitogen-activated protein kinase 3)
- SLC2A1 (solute carrier family 2 member 1)
- TBCD (tubulin folding cofactor D)
- SLC4A4 (solute carrier family 4 member 4)
- SLC33A1 (solute carrier family 33 member 1)
- STAMBP (STAM binding protein)
- MSL3 (MSL complex subunit 3)
- PNKP (polynucleotide kinase 3'-phosphatase)
- NANS (N-acetylneuraminate synthase)
- ARFGAP1 (ARF GTPase activating protein 1)
- AS3MT (arsenite methyltransferase)
- KCNT1 (potassium sodium-activated channel subfamily T member 1)
- WDFY4 (WDFY family member 4)
- CAMKMT (calmodulin-lysine N-methyltransferase)
- CNTN4 (contactin 4)

Score 0.1 to 0.3 (1):
PTPN11

Score below 0.1, mostly text-mined (322):
FMR1, CREBBP, FGD1, TP63, CHD7, ELN, FOXF1, KRAS, PAX6, PITX2, NIPBL, ACTB, ARSD, FOXL2, CDC42, KRT5, RAC1, KCNK9, FOXP2, RNU4ATAC, JAG1, NR0B1, ATRX, BBS2, TPP1,
CLN3, DYRK1A, EIF4E, FGFR2, FOXG1, FOXC1, FOLR1, MTOR, AFF2, GJB2, GLI1, GNAS, HTC2, IGF2, KCNQ3, MID1, NOTCH3, NRAS, PIK3CA, PLAGL1, PTCH1, RAD51, OPN1LW, RPE65, SNAP25,
SOX2, TBX2, TBX3, HNF1B, TFE3, HIRA, UVRAG, IKBKG, DENR, PUM1, ZEB2, PQBP1, RAI1, CKAP4, CILK1, MED13L, PAG1, PCBP4, COG6, ASXL1, ZACN, ACVR1, ADAM10, ADRA1A, ADRA2B,
ADSL, AHR, APP, ATP1A3, ATP2A2, AVP, BCL6, BDNF, BRAF, BRS3, MYRF, CACNA1E, CASP9, CDK8, CETN3, CLIC2, COL9A3, CPT1A, CRMP1, CSNK2A1, CTNNB1, DACH1, DHCR7, DIO3, DLG2,
DNMT3A, DOCK3, DPYD, EDNRA, EGFR, EIF2B1, EPHB2, ERCC2, ERCC3, EXT2, FAT1, FGF10, FGFR3, GABRD, GJA1, GLI2, GLI3, GPR42, GRIN2B, GTF2H1, GTF2H2, GTF2H3, GTF2H4, H1-4, HCCS,
NRG1, HIC1, HRAS, IGF1, IL6, IL10, ITPR1, ANOS1, KCNC3, KCNH1, KCNJ6, KCNMA1, KCNQ1, KIT, SMAD4, MEIS1, KITLG, KMT2A, MT1B, MTHFR, MTTP, NDN, NF1, CNOT3, NOTCH1,
NR4A2, SIX6, PDC, PDE4D, CFP, PIGA, PIK3CB, PIK3CD, PIK3CG, PKD1, PLXNA1, PMM2, POLD1, PTPA, PPT1, MAPK1, MAP2K2, MAP2K7, MASP1, RELN, PTGS2, PTPRG, RALA, RARA, RET,
ROBO1, RPS23, SCN2A, SET, SHH, SLC6A3, HLTF, SOX10, SOX11, SSTR4, STIM1, CDKL5, STX1A, TAF1, MAP3K7, TBX5, TCF4, NR2F1, TGIF1, TWIST1, TYR, UBE3A, UROD, UTRN, VCP,
VEGFA, WT1, FZD5, LHX3, KMT2D, USP9X, SMC1A, NAA10, FZD1, OFD1, CDK13, DLK1, SYNGAP1, EIF2B4, EIF2B2, EIF2S2, PDLIM1, SMC3, LPAR2, MTA2, TGM5, LONP1, NRXN1, TBX4, POLR1C,
GTF2IRD1, GDF3, BABAM2, KMT2B, KIAA0586, KIAA0319, DGCR2, AKT3, DNM1L, HNRNPR, AKR1A1, CFDP1, EMG1, ZBTB18, CXCR6, KDM5B, ZMYND11, GJB6, SRCAP, PUF60, TRIM32, MAST1, SMCHD1, SPECC1L, KAT6B,
DAPK2, DSTYK, PART1, SETBP1, ZBTB20, SLC17A5, ATP2C1, AHDC1, PCLO, TBK1, SMARCAL1, KMT5B, PCDH12, ZBTB7A, RAB23, POLR3K, KDM3B, TMCO1, AHI1, SMPD4, RABL6, KDM3A, SMG9, INPP5E, AGPAT4,
ACKR3, CPA6, SALL4, ARID1B, ARHGAP31, NUFIP2, PRUNE1, KMT2C, PRDM13, PROK2, COLEC11, TBL1XR1, EHMT1, CSPP1, UBA5, ZRANB3, RNF135, MYO18B, GPT2, GLYATL1, G6PC3, CADPS2, PRRT2, RAB39B, CPXM2,
WDR81, CIMAP3, TRIM71, MIPOL1, ESCO2, VPS13B, FREM3, BMPER, ARX, RBM20, RABL3, LINC00299, CYP26C1, PEG13, KPNA7, GTF2H5, MIR34A, MAP1LC3C, POTEF, LINC01082, LINC01081, FMR1-IT1
